rhizomelic chondrodysplasia punctata
Danio rerio, Alliance of Genome Resources disease annotations

A chondrodysplasia punctata that is characterized by disproportionately short stature primarily affecting the proximal parts of the extremities, a typical facial appearance including a broad nasal bridge, epicanthus, high-arched palate, dysplastic external ears, and micrognathia, congenital contractures, characteristic ocular involvement, dwarfism, and severe mental retardation with spasticity.

Identifier: DOID:2580
Synonyms: chondrodysplasia punctata, rhizomelic form; rhizomelic chondrodysplasia punctatas
Parent terms: is a autosomal recessive disease; is a chondrodysplasia punctata; is a peroxisomal disease
Child terms with annotated genes: rhizomelic chondrodysplasia punctate type 4 (1); rhizomelic chondrodysplasia punctata type 1 (1); rhizomelic chondrodysplasia punctata type 2 (2); rhizomelic chondrodysplasia punctata type 3 (1); rhizomelic chondrodysplasia punctata type 5 (1)
Evidence codes: IEA electronic annotation

Associated genes (1):
- agps (alkylglycerone phosphate synthase): implicated via orthology, IEA based on AGPS (Hsa)

Further genes annotated to more specific terms (5):
- far1 (fatty acyl-CoA reductase 1)
- gnpat (glyceronephosphate O-acyltransferase)
- gnpat2 (glyceronephosphate O-acyltransferase 2)
- pex5 (peroxisomal biogenesis factor 5)
- pex7 (peroxisomal biogenesis factor 7)
